Factor: KMT2C (lysine methyltransferase 2C) (part 3 of 4)
Species: Homo sapiens
Database: GTRD 20.06
Method: at least one ChIP-seq meta-cluster of the factor in the promoter, -1000 to +100 bp from the transcription start site

Bound genes, continued:
IMPDH1, INAFM1, INAVA, INCENP, ING1, ING3, ING4, ING5, INGX, INHA, INKA2, INO80, INO80B, INO80B-WBP1, INO80C, INPP1, INPP4B, INPP5A, INPP5B, INPPL1, INSIG1, INSIG1-DT, INSR, INTS1, INTS10,
INTS11, INTS12, INTS13, INTS14, INTS15, INTS3, INTS4, INTS5, INTS6, INTS6-AS1, INTS8, INTS9, INTU, INVS, IP6K1, IP6K2, IPO11, IPO13, IPO4, IPO5, IPO8, IPO9, IPO9-AS1, IPPK, IQANK1,
IQCC, IQCE, IQCH, IQCK, IQGAP1, IQGAP3, IQSEC1, IQSEC3, IQUB, IRAG1-AS1, IRAK4, IREB2, IRF1, IRF2, IRF2-DT, IRF2BP1, IRF2BP2, IRF2BPL, IRF3, IRF6, IRF9, IRGQ, IRS1, IRS2, IRX4,
IRX5, ISCA1, ISCA2, ISG15, ISG20, ISL2, IST1, ISY1, ISY1-RAB43, ISYNA1, ITFG1, ITFG2, ITFG2-AS1, ITGA1, ITGA2, ITGA3, ITGA6, ITGA7, ITGAE, ITGAV, ITGB1, ITGB1-DT, ITGB1BP1, ITGB2, ITGB3BP,
ITGB5, ITGB8, ITGBL1, ITK, ITM2B, ITPK1, ITPKC, ITPR1, ITPR1-DT, ITPR3, ITPRID2, ITPRIP, ITPRIPL2, ITSN1, ITSN2, IVNS1ABP, IZUMO4, JADE1, JADE2, JAG1, JAK1, JAK2, JARID2, JARID2-AS1, JDP2,
JKAMP, JMJD1C, JMJD6, JMJD8, JOSD1, JOSD2, JPH2, JPT1, JPT2, JPX, JRK, JRKL, JUN, JUNB, JUND, JUP, KANK2, KANK3, KANSL1, KANSL1-AS1, KANSL1L, KANSL3, KAT14, KAT5, KAT6A,
KAT6B, KAT8, KATNA1, KATNAL2, KATNIP, KAZALD1, KAZALD1-DT, KAZN, KBTBD11-OT1, KBTBD2, KBTBD4, KBTBD6, KBTBD6-DT, KBTBD7, KBTBD8, KC877392.1, KCNAB1, KCNAB2, KCNB1, KCNC4, KCNC4-DT, KCNG3, KCNH1, KCNH3, KCNH7,
KCNIP2, KCNIP2-AS1, KCNIP3, KCNJ11, KCNJ13, KCNJ16, KCNJ4, KCNK1, KCNQ1, KCTD1, KCTD11, KCTD13, KCTD15, KCTD16, KCTD18, KCTD19, KCTD2, KCTD20, KCTD21, KCTD3, KCTD5, KCTD6, KCTD7, KCTD9, KDELR1,
KDF1, KDM1A, KDM2A, KDM3A, KDM3B, KDM4A, KDM4B, KDM4C, KDM5A, KDM5B, KDM5C, KDM6A, KDM6B, KDM7A, KDM7A-DT, KDSR, KEAP1, KHDC1, KHDC4, KHNYN, KHSRP, KIAA0232, KIAA0319, KIAA0319L, KIAA0513,
KIAA0586, KIAA0753, KIAA0825, KIAA1191, KIAA1217, KIAA1586, KIAA1671, KIAA2012, KIF11, KIF14, KIF16B, KIF17, KIF18A, KIF18B, KIF1B, KIF20A, KIF21A, KIF22, KIF23, KIF23-AS1, KIF27, KIF2A, KIF3A, KIF3B, KIF3C,
KIF6, KIF9, KIFAP3, KIFBP, KIFC1, KIFC2, KIFC3, KIN, KLC1, KLC2, KLF10, KLF11, KLF13, KLF16, KLF2, KLF2-DT, KLF3, KLF4, KLF5, KLF6, KLF7, KLHDC10, KLHDC2, KLHDC3, KLHDC4,
KLHDC7A, KLHDC8A, KLHDC8B, KLHDC9, KLHL12, KLHL18, KLHL20, KLHL21, KLHL22, KLHL24, KLHL25, KLHL26, KLHL27, KLHL28, KLHL38, KLHL42, KLHL5, KLHL6-AS1, KLK10, KLK13, KLK6, KLLN, KLRG1, KMT2A, KMT2B,
KMT2C, KMT2D, KMT2E, KMT5A, KMT5B, KMT5C, KNCN, KNG1, KNL1, KNOP1, KNSTRN, KNTC1, KPNA1, KPNA2, KPNA3, KPNA4, KPNA5, KPNA7, KPNB1, KPNB1-DT, KPTN, KRABD3, KRABD4, KRABD5, KRAS,
KREMEN2, KRT13, KRT15, KRT17, KRT18, KRT18P46, KRT18P57, KRT19, KRT5, KRT6A, KRT7, KRT7-AS, KRT8, KRT80, KRT86, KRTAP3-1, KRTAP4-6, KRTAP5-AS1, KRTCAP2, KSR2, KTN1, KTN1-AS1, KYAT1, KYAT3, L2HGDH,
L3HYPDH, L3MBTL2, LACTB, LACTB2, LACTB2-AS1, LAD1, LAMA3, LAMA4, LAMA5, LAMB1, LAMB2, LAMB3, LAMC1, LAMC3, LAMP1, LAMTOR1, LAMTOR2, LAMTOR3, LAMTOR5, LAMTOR5-AS1, LANCL2, LAP3, LARGE1, LARP1, LARP1B,
LARP4, LARP4B, LARP4B-DT, LARS1, LARS2, LAS1L, LASP1, LATS2, LAX1, LBH, LCA5L, LCEP1, LCIIAR, LCN12, LCN2, LCN8, LCOR, LCORL, LCP1, LDAH, LDB1, LDB3, LDHA, LDLR, LDLRAD4,
LEMD1, LEMD2, LENG1, LENG8, LENG8-AS1, LEO1, LEPR, LEPROT, LETM1, LFNG, LGALS1, LGALS3, LGALS3BP, LGALS8, LGALSL, LGI4, LHFPL2, LHPP, LHX2, LHX4, LIAS, LIAT1, LIG1, LIG4, LIMA1,
LIMCH1, LIMD1, LIMS1, LIMS2, LIN28B, LIN28B-AS1, LIN37, LIN52, LIN54, LIN7A, LIN7B, LIN7C, LIN9, LINC00052, LINC00112, LINC00113, LINC00216, LINC00240, LINC00324, LINC00452, LINC00454, LINC00479, LINC00488, LINC00499, LINC00501,
LINC00513, LINC00620, LINC00629, LINC00635, LINC00639, LINC00645, LINC00662, LINC00682, LINC00687, LINC00706, LINC00853, LINC00857, LINC00862, LINC00870, LINC00877, LINC00881, LINC00885, LINC00886, LINC00898, LINC00901, LINC00910, LINC00958, LINC00970, LINC01010, LINC01011,
LINC01089, LINC01091, LINC01101, LINC01108, LINC01111, LINC01115, LINC01126, LINC01128, LINC01132, LINC01133, LINC01134, LINC01143, LINC01144, LINC01270, LINC01271, LINC01273, LINC01275, LINC01291, LINC01304, LINC01342, LINC01348, LINC01350, LINC01354, LINC01392, LINC01409,
LINC01411, LINC01431, LINC01444, LINC01506, LINC01508, LINC01513, LINC01531, LINC01547, LINC01555, LINC01569, LINC01572, LINC01587, LINC01592, LINC01607, LINC01623, LINC01629, LINC01634, LINC01697, LINC01730, LINC01767, LINC01775, LINC01776, LINC01778, LINC01843, LINC01844,
LINC01876, LINC01895, LINC01944, LINC01962, LINC01968, LINC01970, LINC01978, LINC01998, LINC02015, LINC02018, LINC02028, LINC02029, LINC02098, LINC02130, LINC02166, LINC02192, LINC02205, LINC02243, LINC02265, LINC02288, LINC02289, LINC02331, LINC02343, LINC02352, LINC02387,
LINC02389, LINC02395, LINC02408, LINC02410, LINC02453, LINC02454, LINC02517, LINC02518, LINC02525, LINC02532, LINC02547, LINC02579, LINC02583, LINC02608, LINC02614, LINC02615, LINC02643, LINC02652, LINC02684, LINC02709, LINC02734, LINC02739, LINC02747, LINC02777, LINC02843,
LINC02845, LINC02846, LINC02848, LINC02868, LINC02875, LINC02901, LINC02908, LINC02950, LINC02980, LINC02983, LINC02984, LINC02985, LINC02987, LINC03002, LINC03013, LINC03016, LINC03122, LINC03143, LINC03146, LINC03235, LINGO1, LINS1, LIPE, LIPT1, LITATS1,
LL0XNC01-250H12.3, LLGL2, LMAN2, LMAN2L, LMBR1, LMBRD1, LMBRD2, LMCD1, LMF2, LMLN, LMNA, LMNB1, LMNB1-DT, LMNB2, LMNTD1, LMNTD2, LMO7, LMO7-AS1, LMOD1, LMTK1, LMTK2, LNC-LBCS, LNCATV, LNCOC1, LNP1,
LNPEP, LOC100128093, LOC100129554, LOC100129589, LOC100130612, LOC100287290, LOC100288637, LOC100421330, LOC100505942, LOC100506235, LOC100506405, LOC100507053, LOC100507250, LOC100533631, LOC100533667, LOC100652758, LOC100996437, LOC101926907, LOC101927143, LOC101927557, LOC101927572, LOC101927608, LOC101927687, LOC101927702, LOC101928389,
LOC101928450, LOC101928782, LOC101928924, LOC101928994, LOC101929106, LOC101929270, LOC101929566, LOC101929609, LOC102723324, LOC102724551, LOC105274304, LOC105369147, LOC105369167, LOC105369558, LOC105369728, LOC105370024, LOC105370047, LOC105370103, LOC105370532, LOC105370777, LOC105370954, LOC105370969, LOC105371006, LOC105371062, LOC105371129,
LOC105371430, LOC105371899, LOC105371956, LOC105372165, LOC105372424, LOC105372430, LOC105372480, LOC105372705, LOC105372710, LOC105372988, LOC105373418, LOC105373496, LOC105373888, LOC105373974, LOC105375303, LOC105375977, LOC105376060, LOC105377329, LOC105377543, LOC105378482, LOC105378933, LOC105379109, LOC107984948, LOC107985535, LOC107986951,
LOC122526780, LOC124900193, LOC124900268, LOC124900275, LOC124900316, LOC124900372, LOC124900425, LOC124900430, LOC124900436, LOC124900476, LOC124900637, LOC124900824, LOC124901355, LOC124901405, LOC124901582, LOC124901990, LOC124902178, LOC124902333, LOC124902453, LOC124902629, LOC124902769, LOC124902888, LOC124903031, LOC124903523, LOC124903629,
LOC124903670, LOC124903931, LOC124903956, LOC124904039, LOC124904048, LOC124904154, LOC124904242, LOC124904411, LOC124904522, LOC124904642, LOC124904686, LOC124904795, LOC124904890, LOC124905013, LOC124905119, LOC124905134, LOC124909376, LOC127814295, LOC388282, LOC645967, LOC646012, LOC730098, LOC93429, LOC93463, LONP1,
LPCAT3, LPCAT4, LPIN1, LPIN2, LPP, LPXN, LRATD2, LRCH3, LRCH4, LRFN4, LRG1, LRGUK, LRIF1, LRIG1, LRIG2, LRIG2-DT, LRMDA, LRP1, LRP10, LRP12, LRP2BP, LRP3, LRP4-AS1, LRP6, LRPAP1,
LRPPRC, LRRC1, LRRC14, LRRC2-AS1, LRRC23, LRRC27, LRRC28, LRRC31, LRRC36, LRRC37A3, LRRC37A5P, LRRC41, LRRC42, LRRC49, LRRC51, LRRC52, LRRC52-AS1, LRRC56, LRRC59, LRRC61, LRRC74A, LRRC74B, LRRC8A, LRRC8C, LRRC8C-DT,
LRRC8D, LRRC8E, LRRFIP1, LRRFIP2, LRRIQ3, LRSAM1, LRWD1, LSG1, LSM12, LSM14A, LSM14B, LSM4, LSM5, LSR, LTA4H, LTAP1, LTBP1, LTBP2, LTBP3, LTBP4, LTBR, LTV1, LUC7L, LUC7L2, LUC7L3,
LUCAT1, LURAP1L-AS1, LY6G5C, LYNX1, LYPD1, LYPD3, LYPD4, LYPD5, LYPD6B, LYPLA2, LYRM1, LYRM4, LYRM7, LYSMD1, LYSMD3, LYST, LZIC, LZTFL1, LZTS2, M6PR, MAB21L4, MACC1, MACF1, MACIR, MACO1,
MACROD1, MAD1L1, MAD2L1BP, MAD2L2, MADCAM1, MADD, MAF1, MAFA, MAFF, MAFG, MAFK, MAG, MAGED2, MAGEF1, MAGI1, MAGI3, MAGIX, MAGOH, MAGOH-DT, MAGOHB, MAHAC, MAIP1, MAK, MAK16, MALAT1,
MALL, MALSU1, MAML1, MAML2, MAMSTR, MAN1B1, MAN1B1-DT, MAN2C1, MANBAL, MANEA, MANEA-DT, MANEAL, MAOA, MAP1A, MAP1B, MAP1LC3B, MAP2, MAP2K1, MAP2K2, MAP2K3, MAP2K7, MAP3K1, MAP3K11, MAP3K12, MAP3K13,
MAP3K14, MAP3K15, MAP3K2, MAP3K2-DT, MAP3K20, MAP3K21, MAP3K4, MAP3K5, MAP3K6, MAP3K7, MAP3K9, MAP3K9-DT, MAP4, MAP4K3, MAP4K3-DT, MAP4K4, MAP4K5, MAP7D1, MAP7D3, MAP9, MAPK10, MAPK14, MAPK15, MAPK1IP1L, MAPK6,
MAPK6-DT, MAPK7, MAPK8, MAPK8IP1, MAPK8IP2, MAPK8IP3, MAPKAP1, MAPKAPK2, MAPKAPK3, MAPKAPK5, MAPKAPK5-AS1, MAPKBP1, MAPRE1, MAPRE2, MAPRE3, MARCHF1, MARCHF10, MARCHF10-DT, MARCHF5, MARCHF7, MARCHF8, MARCHF9, MARF1, MARK2, MARK3,
MARK4, MARS1, MARVELD2, MASP1, MAST1, MAST2, MAST4, MASTL, MAT1A, MAT2A, MAT2B, MATCAP2, MATN1-AS1, MATN2, MATN3, MATR3, MAU2, MAX, MAZ, MB, MBD1, MBD2, MBD3, MBD3L1, MBD4,
MBD5, MBD6, MBLAC2, MBNL1, MBNL1-AS1, MBNL3, MBOAT1, MBOAT2, MBP, MBTD1, MBTPS1, MBTPS2, MCAT, MCCC1, MCCC2, MCEE, MCF2L, MCF2L2, MCL1, MCM4, MCM7, MCM8, MCM9, MCMBP, MCMDC2,
MCOLN1, MCRIP1, MCTS1, MCUB, MDC1, MDFI, MDFIC, MDH1, MDH1B, MDH2, MDK, MDM2, MDM4, ME1, ME2, MEA1, MEAK7, MECP2, MECR, MED1, MED11, MED12L, MED13L, MED14, MED15,
MED17, MED18, MED22, MED23, MED24, MED25, MED27, MED31, MED4, MED7, MED9, MEF2A, MEF2C, MEF2C-AS1, MEF2C-AS2, MEF2D, MEGF8, MEIG1, MEIS1, MEIS2, MELTF-AS1, MEMO1, MEN1, MEPCE, MERTK,
MESD, MESP1, METAP1, METAP1D, Metazoa_SRP, METRNL, METTL1, METTL13, METTL15, METTL16, METTL17, METTL21A, METTL23, METTL25, METTL2A, METTL2B, METTL3, METTL5, METTL8, METTL9, MEX3A, MEX3B, MEX3C, MEX3D, MFAP3,
MFAP5, MFF, MFF-DT, MFGE8, MFN1, MFN2, MFSD1, MFSD11, MFSD6, MFSD8, MGAT1, MGAT2, MGAT3, MGC16275, MGLL, MGME1, MGP, MGRN1, MGST3, MIA2, MIA2-AS1, MIA3, MIATNB, MIB1, MIB2,
MICA, MICAL2, MICAL3, MICALL1, MICB, MICOS10, MICOS10-DT, MICOS13, MICU1, MICU2, MICU3, MID1, MIDEAS, MIDN, MIEF2, MIEN1, MIER1, MIF, MIIP, MILIP, MIMS1, MINCR, MINDY2, MINDY2-DT, MINDY4,
MINK1, MIOS, MIPEP, MIPEPP3, MIR106AHG, MIR1245B, MIR1249, MIR1250, MIR1252, MIR1273C, MIR128-1, MIR1289-1, MIR1289-2, MIR1302-3, MIR132, MIR153-1, MIR1538, MIR181A2HG, MIR191, MIR1915, MIR1915HG, MIR193BHG, MIR194-2HG, MIR199A2, MIR203A,
MIR210, MIR210HG, MIR2113HG, MIR2117HG, MIR212, MIR219A1, MIR222, MIR22HG, MIR297, MIR30A, MIR3124, MIR3137, MIR3178, MIR3180-5, MIR3181, MIR3188, MIR3189, MIR3190, MIR320A, MIR3622B, MIR3678, MIR3681HG, MIR378D2HG, MIR3914-1, MIR3926-1,
MIR3928, MIR3934, MIR3936HG, MIR4259, MIR4310, MIR4328, MIR4425, MIR4435-2, MIR4435-2HG, MIR4446, MIR4449, MIR4453HG, MIR4470, MIR4479, MIR4482, MIR4492, MIR4500HG, MIR4503, MIR4512, MIR4515, MIR4519, MIR4520-2, MIR4522, MIR4530, MIR4638,
MIR4664, MIR4665, MIR4673, MIR4674, MIR4708, MIR4733, MIR4757, MIR4774, MIR4799, MIR4999, MIR5087, MIR5093, MIR5188, MIR548AL, MIR548AU, MIR548AW, MIR549A, MIR5684, MIR5695, MIR5707, MIR5708, MIR574, MIR583, MIR584, MIR587,
MIR591, MIR6070, MIR6076, MIR6081, MIR6089, MIR615, MIR623, MIR635, MIR638, MIR6508, MIR6715A, MIR6715B, MIR6781, MIR6784, MIR6790, MIR6806, MIR6811, MIR6821, MIR6853, MIR7-3, MIR7-3HG, MIR7155, MIR762, MIR762HG, MIR7845,
MIR7973-1, MIR7976, MIR9-3HG, MIR933, MIR99AHG, MIRLET7I, MIRLET7IHG, MISFA, MITD1, MITF, MIX23, MKKS, MKNK1, MKNK2, MKRN2, MKS1, MLEC, MLF1, MLF1-DT, MLF2, MLKL, MLLT1, MLLT10, MLST8, MLXIP,
MLYCD, MMACHC, MMD, MMP11, MMP14, MMP24OS, MMP28, MMRN2, MMS19, MMS22L, MNAT1, MND1, MNS1, MNT, MNX1, MOB1A, MOB1B, MOB3A, MOB3B, MOB3C, MOB4, MOCS2, MOCS2-DT, MOCS3, MOG,
MOK, MON1B, MON2, MORC3, MORF4L1, MORF4L2, MORN1, MORN2, MORN3, MORN4, MORN5, MOSPD2, MOSPD3, MOV10, MOV10L1, MPC1, MPC2, MPDZ, MPG, MPHOSPH10, MPHOSPH8, MPHOSPH9, MPI, MPIG6B, MPND,
MPP2, MPP3, MPP7, MPRIP, MPST, MPV17L2, MPZL1, MPZL3, MRM1, MRNIP, MRNIP-DT, MROH8, MRPL11, MRPL13, MRPL16, MRPL19, MRPL20-AS1, MRPL21, MRPL24, MRPL27, MRPL28, MRPL3, MRPL30, MRPL32, MRPL33,
MRPL34, MRPL36, MRPL38, MRPL40, MRPL43, MRPL44, MRPL45, MRPL46, MRPL49, MRPL50, MRPL54, MRPL55, MRPL57, MRPL58, MRPS10, MRPS11, MRPS12, MRPS14, MRPS15, MRPS16, MRPS18B, MRPS18C, MRPS2, MRPS21, MRPS23,
MRPS24, MRPS27, MRPS28, MRPS31, MRPS31P5, MRPS34, MRPS35, MRPS6, MRPS7, MRRF, MRTFA, MRTFB, MS4A15, MSANTD3, MSH3, MSI2, MSL1, MSL2, MSL3, MSLN, MSMO1, MSN, MSRB3, MST1L, MSTO1,
MSX1, MT-RNR1, MT-TF, MT1X, MT2A, MTA1, MTA2, MTA3, MTAP, MTBP, MTCH1, MTCL1, MTCO3P12, MTCP1, MTDH, MTERF1, MTERF2, MTERF3, MTERF4, MTF2, MTFR1L, MTHFD1, MTHFD1L, MTHFD2, MTHFD2P1,
MTHFR, MTHFS, MTHFSD, MTIF2, MTIF3, MTMR10, MTMR12, MTMR14, MTMR9, MTO1, MTOR, MTPN, MTR, MTRES1, MTREX, MTRF1, MTRF1L, MTRFR, MTRR, MTSS1, MTSS2, MTUS1, MTX1, MUC1, MUC12,
MUC12-AS1, MUC15, MUC20, MUCL1, MUL1, MUS81, MUTYH, MVB12A, MVB12B, MVP, MX2, MXD4, MXI1, MXRA7, MYADM, MYADML2, MYB, MYBBP1A, MYBL1, MYC, MYCBP, MYCNUT, MYEF2, MYEOV, MYG1,
MYH9, MYH9-DT, MYL11, MYL12-AS1, MYL12A, MYL12B, MYL5, MYL6, MYL6B, MYL6B-AS1, MYL9, MYLK3, MYO10, MYO15B, MYO18A, MYO18B, MYO19, MYO1C, MYO1E, MYO3B, MYO5B, MYO9A, MYO9A-AS1, MYO9B, MYOF,
MYORG, MYT1, MYZAP, MZB1, MZF1, MZT2A, MZT2B, N4BP2, N4BP2L2, N4BP3, NAA35, NAA38, NAA40, NAA50, NAA50P2, NAA60, NAA80, NAALADL2, NAB1, NAB2, NABP1, NABP2, NACA, NACA4P, NACAD,
NACC1, NADK, NADK2, NAE1, NAGA, NAGK, NAGPA, NAIF1, NALCN, NALT1, NAMPT, NAMPT-AS1, NANOS3, NANP, NANS, NAP1L1, NAPA, NAPB, NAPEPLD, NAPRT, NARF, NARF-AS2, NARS1, NAT1, NAT14,
NAT9, NAV2, NAXD, NBDY, NBEAL1, NBEAL2, NBN, NBPF1, NBPF11, NBPF12, NBPF3, NBR1, NBR2, NCALD, NCAM2, NCAPD2, NCAPD2P1, NCAPD3, NCAPG, NCAPG2, NCAPH2, NCBP1, NCBP2, NCBP2AS2, NCBP3,
NCDN, NCEH1, NCF4-AS1, NCK1, NCK1-DT, NCKAP1, NCLN, NCOA2, NCOA3, NCOA4, NCOA5, NCOA6, NCOA7, NCOR1, NCOR2, NCS1, NCSTN, NDE1, NDEL1, NDFIP1, NDRG1, NDRG2, NDRG3, NDRG4, NDST1,
NDST2, NDUFA11, NDUFA13, NDUFA3, NDUFA5, NDUFA6, NDUFA6-DT, NDUFA7, NDUFA8, NDUFAB1, NDUFAF1, NDUFAF3, NDUFAF5, NDUFAF6, NDUFAF8, NDUFB1, NDUFB10, NDUFB2, NDUFB2-AS1, NDUFB4P2, NDUFB6, NDUFB7, NDUFC2, NDUFC2-KCTD14, NDUFS2,
NDUFS3, NDUFS5, NDUFS6, NDUFS7, NDUFV1, NDUFV1-DT, NDUFV2-AS1, NDUFV3, NEAT1, NEB, NEBL, NECAB2, NECAB3, NECAP1, NECAP1P2, NECAP2, NECTIN1, NECTIN2, NECTIN3, NECTIN4, NEDD4L, NEDD8, NEDD8-MDP1, NEK1, NEK10,
NEK11, NEK2, NEK2-DT, NEK7, NEK9, NELFA, NELFB, NELFE, NEMF, NEMP1, NEMP2, NEMP2-DT, NENF, NEO1, NEPRO-AS1, NET1, NEU1, NEURL1-AS1, NEURL3, NEURL4, NEXN, NF1, NFAT5, NFATC1, NFATC2,
NFATC2IP, NFATC3, NFATC4, NFE2L1, NFE2L1-DT, NFE2L2, NFE2L3, NFIA, NFIB, NFIC, NFIX, NFKB2, NFKBIA, NFKBIB, NFKBID, NFKBIE, NFKBIL1, NFKBIZ, NFS1, NFXL1, NFYA, NFYB, NFYC, NGDN, NGEF,
NGRN, NHEJ1, NHERF2, NHLRC3, NHP2, NHS, NHSL1, NHSL3, NIBAN2, NICN1, NICOL1, NIF3L1, NIFK, NIFK-AS1, NIP7, NIPA1, NIPA2, NIPAL2, NIPBL, NIPSNAP1, NIPSNAP2, NIPSNAP3A, NKAIN4, NKAP, NKAPD1,
NKAPP1, NKIRAS1, NKIRAS2, NKRF, NKTR, NKX3-2, NLGN2, NLK, NLN, NLRP1, NLRP10, NLRP2, NLRX1, NMD3, NME1, NME1-NME2, NME2, NME4, NME5, NME7, NMNAT1, NMNAT2, NMRAL1, NMRAL2P, NMRK1,
NMT1, NMU, NNMT, NOC3L, NOC4L, NOCT, NOD1, NOG, NOL11, NOL3, NOL4L, NOL7, NOL8, NOL9, NOLC1, NOM1, NOP14, NOP53, NOP56, NOP58, NOP9, NOS3, NOSIP, NOSTRIN, NOTCH1,
NOTUM, NOXA1, NPAS1, NPAS2, NPC1, NPC2, NPEPPSP1, NPHP1, NPHP3, NPHP3-ACAD11, NPHP4, NPLOC4, NPRL2, NPRL3, NPTN, NPTXR, NQO1, NQO1-DT, NQO2, NR1D1, NR1D2, NR1H3, NR2C1, NR2C2, NR2E3,
NR2F1, NR2F2, NR2F6, NR3C1, NR3C2, NR4A1, NR4A2, NR4A3, NR6A1, NRAS, NRAV, NRBF2, NRBP2, NRDE2, NRF1, NRL, NRP1, NRP2, NRSN2, NRSN2-AS1, NRXN1, NSA2, NSD2, NSFL1C, NSL1,
NSMCE1, NSMCE2, NSMF, NSRP1, NSUN3, NSUN4, NSUN5, NSUN6, NSUN7, NT5C2, NT5C3A, NT5DC1, NT5DC3, NT5E, NTAN1, NTAQ1, NTF4, NTHL1, NTM-AS3, NTRAS, NTS, NUAK1, NUAK2, NUBPL, NUCB1,
NUCB1-AS1, NUCB2, NUCLEOLIN, NUDC, NUDCD1, NUDCD3, NUDT12, NUDT13, NUDT15, NUDT16, NUDT16-DT, NUDT2, NUDT21, NUDT3, NUDT4, NUDT5, NUDT6, NUDT8, NUDT9, NUF2, NUFIP2, NUMA1, NUMA1-AS1, NUMBL, NUP107,
NUP153, NUP155, NUP160, NUP188, NUP205, NUP214, NUP35, NUP37, NUP43, NUP54, NUP58, NUP62CL, NUP85, NUP93, NUP93-DT, NUPR1, NUS1, NUTF2, NVL, NXF1, NXN, NXNL2, NXT1, NYAP1, OARD1,
OAT, OCEL1, OCIAD1, ODAD1, ODAD3, ODC1, ODF2, ODF2L, ODR4, OFD1, OGA, OGDH, OGFOD1, OGFOD3, OGG1, OGT, OLFM1, OLFM2, OLFML1, OLMALINC, OLR1, OMA1, ONECUT2, OPA3, OPN3,
OPTN, OR13C2, OR7A5, ORAI1, ORAI2, ORAI3, ORC2, ORC4, ORMDL1, ORMDL2, ORMDL3, OSBPL10, OSBPL11, OSBPL3, OSBPL8, OSBPL9, OSCAR, OSCP1, OSER1, OSER1-DT, OSGEP, OSGIN1, OSGIN2, OSMR, OSR2,
OST4, OSTC, OSTF1, OSTM1, OTOGL, OTUB1, OTUD1, OTUD4, OTUD5, OTUD6B, OTUD6B-AS1, OTUD7B, OTX1, OVCA2, OVOL1, OVOL2, OXCT1, OXNAD1, OXR1, OXSM, OXSR1, OXTR, P2RX1, P2RX4, P2RX7,
P2RY13, P2RY6, P3H4, P4HA1, P4HA2, P4HB, P4HTM, PA2G4, PABPC1, PABPC4, PABPN1, PACC1, PACRG, PACRGL, PACSIN2, PADI4, PAEP, PAFAH1B1, PAFAH1B2, PAFAH1B3, PAFAH2, PAICS, PAIP1, PAK1, PAK1IP1,
PAK2, PAK4, PALB2, PALM, PALM3, PALMD, PALS1, PAM, PAN2, PANK1, PANK1-AS1, PANK3, PANK4, PANX1, PAOX, PAPLN, PAPSS1, PAPSS2, PARAIL, PARD3, PARD6A, PARD6G-AS1, PARK7, PARL, PARN,
PARP1, PARP10, PARP11, PARP2, PARP4, PARP8, PARPBP, PARS2, PASK, PATJ, PATL1, PATL1-DT, PATZ1, PAWRP1, PAX8-AS1, PAX9, PAXBP1, PAXIP1, PAXIP1-DT, PBDC1, PBK, PBLD, PBRM1, PBX1, PBX2,
PBX4, PC, PCBD1, PCBD2, PCBP1, PCBP1-AS1, PCBP2, PCBP3, PCBP4, PCDH1, PCDH9, PCDHA12, PCDHAC2, PCDHGA5, PCED1A, PCF11, PCGF1, PCGF2, PCID2, PCK2, PCLAF, PCLO, PCM1, PCMT1, PCMTD1,
PCNA, PCNT, PCNX1, PCNX2, PCNX3, PCNX4, PCNX4-DT, PCSK1N, PCSK4, PCSK5, PCSK7, PCTP, PCYOX1, PCYOX1L, PCYT1A, PDAP1, PDCD10, PDCD11, PDCD2, PDCD4, PDCD5, PDCD6, PDCD6IP, PDCL3, PDE4A,
PDE4D, PDE4DIP, PDE6D, PDE7A, PDE8A, PDGFA, PDGFA-DT, PDGFB, PDGFC, PDHB, PDHX, PDIA3, PDIA4, PDIA6, PDIK1L, PDK2, PDK3, PDLIM2, PDLIM4, PDLIM5, PDLIM7, PDP1, PDPK1, PDPN, PDPR,
PDPR2P, PDRG1, PDS5A, PDSS1, PDSS2, PDXDC1, PDXDC2P, PDXDC2P-NPIPB14P, PDXK, PDXP, PDXP-DT, PDYN-AS1, PDZD7, PDZK1IP1, PEAK1, PECR, PEF1, PELI2, PEMT, PER1, PER2, PER3, PERP, PES1, PET100,
PEX1, PEX11A, PEX11G, PEX12, PEX13, PEX14, PEX16, PEX19, PEX3, PEX39, PEX5, PFAS, PFDN4, PFDN6, PFKFB2, PFKFB3, PFKFB3-AS1, PFKL, PFKM, PFN1, PFN2, PGAM1, PGAM1P5, PGAM5, PGAP1,
PGAP4, PGBD2, PGD, PGK1, PGLS-DT, PGLYRP2, PGM2L1, PGM5P2, PGP, PGR, PGRMC2, PHACTR4, PHAX, PHB1, PHB2, PHC1, PHC2, PHETA1, PHF1, PHF10, PHF11, PHF12, PHF13, PHF19, PHF20L1,
PHF21A, PHF21B, PHF23, PHF3, PHF5A, PHF7, PHIP, PHKA1, PHKA2, PHKB, PHKG2, PHLDA1, PHLDB1, PHLDB2, PHLPP1, PHOSPHO2, PHPT1, PHRF1, PHTF2, PHYH, PHYHIP, PI4KA, PICALM, PICART1, PICK1,
PIDD1, PIERCE1, PIERCE2, PIF1, PIGA, PIGC, PIGF, PIGG, PIGN, PIGO, PIGO-AS1, PIGP, PIGQ, PIGT, PIGW, PIGX, PIH1D1, PIH1D2, PIK3AP1, PIK3C2B, PIK3C2G, PIK3CA, PIK3CA-DT, PIK3CB, PIK3R1,
PIK3R2, PIK3R3, PIK3R4, PIKFYVE, PIM1, PIM2, PIM3, PIMREG, PIN1, PIN4, PINK1, PIP4K2B, PIP4P1, PIP4P2, PIP5K1A, PIP5K1B, PIPOX, PIR, PITPNA, PITPNB, PITPNC1, PITPNM1, PITX1-AS1, PIWIL2, PJA2,
PJVK, PKD1, PKD1L2, PKD1P6, PKD2, PKD2L2, PKIA, PKIG, PKM, PKN2, PKN3, PKNOX1, PKP2, PKP4, PKP4-AS1, PLA2G4B, PLA2G6, PLA2R1, PLAA, PLAAT3, PLAC1, PLAC8, PLAC9, PLAG1, PLAGL2,
PLAT, PLB1, PLBD1, PLBD2, PLCB3, PLCB4, PLCD1, PLCXD1, PLD1, PLD2, PLD3, PLD6, PLEC, PLEKHA1, PLEKHA7, PLEKHA8, PLEKHA8P1, PLEKHB1, PLEKHB2, PLEKHF2, PLEKHG1, PLEKHG2, PLEKHG3, PLEKHG4, PLEKHG5,
PLEKHH3, PLEKHJ1, PLEKHM1, PLEKHM3, PLEKHO1, PLEKHO2, PLIN3, PLIN5, PLK3, PLK4, PLLP, PLOD1, PLPP1, PLPP3, PLPP5, PLPP6, PLS1, PLS3, PLSCR1, PLSCR3, PLXDC1, PLXNA3, PLXNB1, PLXNB2, PLXND1,
PMCH, PMEL, PMF1, PMP22, PMPCB, PMS1, PMS2, PMS2CL, PMS2P3, PMS2P4, PMVK, PNCK, PNISR, PNKD, PNKP, PNMA1, PNN, PNO1, PNPLA2, PNPLA6, PNPLA7, PNPLA8, PNPO, PNRC1, PNRC1-DT,
PNRC2, POC1A, POFUT1, POFUT2, POFUT3, POFUT4, POGK, POGLUT1, POGLUT2, POGZ, POLD1, POLD2, POLD3, POLD4, POLDIP2, POLDIP3, POLE, POLE3, POLE4, POLG, POLG-DT, POLI, POLK, POLL, POLR1A,
POLR1B, POLR1C, POLR1E, POLR1F, POLR1G, POLR1H, POLR1HASP, POLR2C, POLR2E, POLR2F, POLR2F-AS1, POLR2H, POLR2I, POLR2J, POLR2J3-UPK3BL2, POLR2J4, POLR2L, POLR3A, POLR3B, POLR3C, POLR3D, POLR3E, POLR3F, POLR3G, POLR3H,
POLRMT, POMGNT2, POMP, POMT2, PON2, POP1, POP4, POP7, POR, PORCN, PORCN-DT, POT1, POU2F3, PPAN, PPAN-P2RY11, PPARA, PPARD, PPAT, PPCDC, PPEF1, PPFIA1, PPFIA3, PPFIA4, PPFIBP1, PPFIBP2,
PPHLN1, PPIA, PPIAP17, PPIB, PPIE, PPIEL, PPIL3, PPIL6, PPIP5K2, PPM1A, PPM1B, PPM1D, PPM1G, PPM1H, PPM1J, PPM1K, PPM1K-DT, PPM1L, PPM1N, PPME1, PPOX, PPP1CA, PPP1CC, PPP1R10, PPP1R11,
PPP1R12A, PPP1R12B, PPP1R12C, PPP1R13B, PPP1R13B-DT, PPP1R13L, PPP1R14B, PPP1R14B-AS1, PPP1R15A, PPP1R16A, PPP1R18, PPP1R2, PPP1R21, PPP1R37, PPP1R3D, PPP1R3E, PPP1R42, PPP1R7, PPP1R9B, PPP2CA, PPP2CB, PPP2R1A, PPP2R1B, PPP2R2A, PPP2R2D,
PPP2R3A, PPP2R3B, PPP2R3C, PPP2R5B, PPP2R5C, PPP3CA, PPP3CB, PPP3CB-AS1, PPP3R1, PPP4R2, PPP4R3A, PPP4R3B, PPP4R3B-DT, PPP5C, PPP5D1P, PPP6C, PPP6R1, PPP6R3, PPRC1, PPT2, PPT2-EGFL8, PQBP1, PRAF2, PRAME, PRAME-AS,
PRANCR, PRC1, PRCC, PRCP, PRDM10, PRDM10-DT, PRDM11, PRDM15, PRDM4, PRDM7, PRDM8, PRDX1, PRDX2, PRDX4, PRDX5, PRDX6, PRECSIT, PRELID3A, PREP, PREPL, PRH1, PRH1-PRR4, PRICKLE1, PRICKLE2-AS3, PRICKLE3,
PRICKLE4, PRIM2, PRIMPOL, PRKAA1, PRKAB1, PRKAB1-AS1, PRKAB2, PRKACA, PRKACB, PRKAG1, PRKAG2, PRKAR1A, PRKAR2A, PRKAR2A-AS1, PRKCD, PRKCE, PRKCG, PRKCH, PRKCI, PRKCSH, PRKCZ, PRKCZ-DT, PRKD1, PRKDC, PRKG2-AS1,
PRKN, PRKRA, PRKRIP1, PRMT1, PRMT3, PRMT5, PRMT5-DT, PRMT6, PRODHLP, PROM2, PRORP, PRORSD1P, PROSER1, PROSER2, PROSER2-AS1, PROSER3, PRP4K, PRPF18, PRPF19, PRPF31, PRPF39, PRPF39-DT, PRPF4, PRPF40A, PRPF40B,
PRPF6, PRPSAP1, PRR11, PRR14, PRR14L, PRR15L, PRR29, PRR3, PRR36, PRR4, PRR5L, PRR7, PRRC2A, PRRC2B, PRRC2C, PRRG2, PRRT1, PRRT1B, PRRT2, PRSS22, PRSS27, PRSS36, PRTFDC1, PRTG, PRUNE1,
PRUNE2, PRXL2C, PSCA, PSD4, PSEN1, PSEN2, PSENEN, PSIP1, PSMA1, PSMA2, PSMA3-AS1, PSMA6, PSMA7, PSMB3, PSMB5, PSMB6, PSMB7, PSMB9, PSMC1, PSMC3IP, PSMC4, PSMD1, PSMD11, PSMD13, PSMD2,
PSMD3, PSMD5, PSMD8, PSME2, PSME2P3, PSME2P4, PSME3, PSME3IP1, PSME4, PSMF1, PSMG1, PSMG2, PSMG4, PSORS1C1, PTAR1, PTBP1, PTBP3, PTCD1, PTCD2, PTCD3, PTCH1, PTCH2, PTCSC2, PTDSS1, PTDSS2,
PTEN, PTER, PTGER4, PTGES2, PTGES2-DT, PTGES3, PTGES3L, PTGES3L-AARSD1, PTGFRN, PTGR2, PTGR3, PTK2B, PTK6, PTK7, PTMA, PTMS, PTOV1, PTOV1-AS1, PTP4A1, PTP4A2, PTPA, PTPN1, PTPN11, PTPN13, PTPN14,
PTPN18, PTPN2, PTPN21, PTPN23, PTPN23-DT, PTPN4, PTPRB, PTPRD, PTPRF, PTPRH, PTPRK, PTPRM, PTPRQ, PTPRR, PTPRS, PTRH2, PUF60, PUM1, PUM2, PUM3, PURA, PURB, PURPL, PUS1, PUS10,
PUS7L, PUSL1, PVT1, PWP1, PWWP2A, PXK, PXMP2, PXN, PXT1, PXYLP1, PYCR3, PYGL, PYGO2, PYM1, PYROXD2, PYURF, QARS1, QKI, QPCTL, QRICH1, QSOX1, QSOX2, QTMAN, QTRT1, QTRT2,
R3HCC1, R3HCC1L, RAB10, RAB11A, RAB11B, RAB11B-AS1, RAB11FIP1, RAB11FIP2, RAB11FIP5, RAB14, RAB17, RAB17-DT, RAB18, RAB1A, RAB1B, RAB21, RAB25, RAB26, RAB27B, RAB28, RAB29, RAB2A, RAB2B, RAB30, RAB30-DT,
RAB31, RAB32, RAB33A, RAB33B, RAB33B-AS1, RAB36, RAB37, RAB39A, RAB3A, RAB3C, RAB3D, RAB3GAP1, RAB3IL1, RAB3IP, RAB3IP-DT, RAB40B, RAB40C, RAB43, RAB5A, RAB5B, RAB5C, RAB6C-AS1, RAB7A, RAB8A, RAB8B,
RABAC1, RABEP1, RABEP2, RABEPK, RABGAP1, RABGEF1, RABGEF1P1, RABGGTA, RABL2A, RABL2B, RABL3, RAC1, RACGAP1, RACK1, RAD1, RAD17, RAD18, RAD21, RAD21-AS1, RAD21L1, RAD23A, RAD23B, RAD51AP2, RAD51B, RAD52,
RAD54L, RAD9A, RAD9B, RADIL, RAET1E-AS1, RAET1G, RAET1K, RAF1, RAI14, RALB, RALBP1, RALGAPA1, RALGDS, RALGPS1, RALY, RAMAC, RANBP1, RANBP10, RANBP2, RANBP9, RANGAP1, RAP1A, RAP1B, RAP1GAP, RAP1GAP2-AS1,
RAP1GDS1, RAP2A, RAP2B, RAP2C, RAP2C-AS1, RAPGEF1, RAPGEF2, RAPGEF3, RAPGEF5, RAPGEF6, RAPGEFL1, RAPH1, RARA, RARB, RARG, RARS1, RASAL1, RASAL2, RASAL2-AS1, RASGRP2, RASGRP4, RASIP1, RASSF1, RASSF1-AS1, RASSF2,
RASSF3, RASSF3-AS1, RASSF6, RASSF7, RASSF8, RASSF8-AS1, RASSF9, RAVER2, RB1CC1, RBBP5, RBBP6, RBBP7, RBBP8, RBBP8NL, RBBP9, RBCK1, RBFOX2, RBIS, RBKS, RBL1, RBL2, RBM12, RBM14, RBM14-RBM4, RBM15,
RBM15B, RBM17, RBM18, RBM19, RBM20, RBM25, RBM26, RBM26-AS1, RBM27, RBM27-POU4F3, RBM28, RBM38, RBM39, RBM4, RBM43, RBM45, RBM47, RBM48, RBM4B, RBM6, RBM7, RBMS1, RBMS2, RBMS3, RBMXL1,
RBPJ, RBPMS, RBSN, RBX1, RC3H1, RC3H1-DT, RC3H2, RCAN1, RCAN3, RCBTB2, RCC1, RCC1L, RCHY1, RCOR1, RCOR3, RDH10, RDH10-AS1, RDH11, RDH13, RDH14, RDH5, RDM1P5, RDX, RECQL4, RECQL5
